Cowden-Like Syndrome
Homo sapiens, Rat Genome Database disease ontology annotations

Identifier: DOID:9002552
Synonyms: COWDEN SYNDROME 2; CWS2
Parent terms: is a syndrome; is a Cowden syndrome; is a mitochondrial metabolism disease
Evidence codes: IAGP association of genotype and phenotype

Genes annotated directly (1):
- SDHB (succinate dehydrogenase complex iron sulfur subunit B): IAGP from ClinVar PMID:25741868
